microRNA: rno-miR-582-5p
Species: Rattus norvegicus
Database: miRDB v6.0
Method: targets predicted by MirTarget, scored from 50 to 100; a score above 80 is most likely real

Predicted targets, score 80 to 90 (45):
- Abhd17b (abhydrolase domain containing 17B, depalmitoylase)
- Aco2 (aconitase 2)
- Agtpbp1 (ATP/GTP binding carboxypeptidase 1)
- Arap2 (ArfGAP with RhoGAP domain, ankyrin repeat and PH domain 2)
- Caskin2 (cask-interacting protein 2)
- Cbx3 (chromobox 3)
- Chmp4bl1 (chromatin modifying protein 4B-like 1)
- Chn1 (chimerin 1)
- Cnot11 (CCR4-NOT transcription complex, subunit 11)
- Cnr1 (cannabinoid receptor 1)
- Edem1 (ER degradation enhancing alpha-mannosidase like protein 1)
- Etv1 (ETS variant transcription factor 1)
- Fbxo5 (F-box protein 5)
- Gnai3 (G protein subunit alpha i3)
- Havcr2 (hepatitis A virus cellular receptor 2)
- Hmgb3 (high mobility group box 3)
- Idh3a (isocitrate dehydrogenase (NAD(+)) 3 catalytic subunit alpha)
- Inpp5e (inositol polyphosphate-5-phosphatase E)
- Inpp5j (inositol polyphosphate-5-phosphatase J)
- Kcnc2 (potassium voltage-gated channel subfamily C member 2)
- Lrat (lecithin retinol acyltransferase)
- Mapk8 (mitogen-activated protein kinase 8)
- Mrap (melanocortin 2 receptor accessory protein)
- Myh9 (myosin, heavy chain 9)
- Nxt2 (nuclear transport factor 2-like export factor 2)
- Pdpn (podoplanin)
- Pigm (phosphatidylinositol glycan anchor biosynthesis, class M)
- Pik3c2g (phosphatidylinositol-4-phosphate 3-kinase, catalytic subunit type 2 gamma)
- Pik3ca (phosphatidylinositol-4,5-bisphosphate 3-kinase, catalytic subunit alpha)
- Pmp22 (peripheral myelin protein 22)
- Qng1 (Q-nucleotide N-glycosylase 1)
- Rbbp9 (RB binding protein 9, serine hydrolase)
- Rnf11 (ring finger protein 11)
- Sfpq (splicing factor proline and glutamine rich)
- Slc1a1 (solute carrier family 1 member 1)
- Slc20a2 (solute carrier family 20 member 2)
- Snn (stannin)
- Sorl1 (sortilin related receptor 1)
- Strn3 (striatin 3)
- Tox4 (TOX high mobility group box family member 4)
- Tspan6 (tetraspanin 6)
- Xk (X-linked Kx blood group antigen, Kell and VPS13A binding protein)
- Zfhx4 (zinc finger homeobox 4)
- Zfp260 (zinc finger protein 260)
- Zfp329 (zinc finger protein 329)

Predicted targets, score 90 to 100 (19):
- Zfp382 (zinc finger protein 382)
- Pex10 (peroxisomal biogenesis factor 10)
- Chfr (checkpoint with forkhead and ring finger domains)
- Cox8c (cytochrome c oxidase subunit 8C)
- Iws1 (interacts with SUPT6H, CTD assembly factor 1)
- Tspan2 (tetraspanin 2)
- Rmnd5b (required for meiotic nuclear division 5 homolog B)
- Btbd1 (BTB domain containing 1)
- Utrn (utrophin)
- Cnn3 (calponin 3)
- Inpp5b (inositol polyphosphate-5-phosphatase B)
- Ehmt1 (euchromatic histone lysine methyltransferase 1)
- Stx16 (syntaxin 16)
- Cd81 (Cd81 molecule)
- Atl2 (atlastin GTPase 2)
- Txndc12 (thioredoxin domain containing 12)
- Ggct (gamma-glutamyl cyclotransferase)
- Cth (cystathionine gamma-lyase)
- Nckap1 (NCK-associated protein 1)

Transcript models since retired from RefSeq, score 80 or more (4):
NM_001107028, NM_001107900, NM_001108213, NM_001109225
